increased periocular mesenchyme apoptosis
Mus musculus, Mouse Genome Informatics, Mammalian Phenotype annotations of single-gene genotypes

increase in the number of cells of the periocular mesenchyme undergoing programmed cell death

Identifier: MP:0031441
Parent terms: is a abnormal periocular mesenchyme apoptosis

Genes whose perturbation gives this phenotype (1):
- Alx1 (ALX homeobox 1): Alx1<em1Jian>/Alx1<em1Jian> PMID:35127681
